ZNF776 (zinc finger protein 776)
Homo sapiens, ChIP-Atlas target genes

Method: ChIP-seq peaks within 1 kb of the transcription start site, averaged over public experiments; at most 1,000 genes are listed

Genes ranked by mean peak score (1000):
ZNF292 CASC3 NPAS4 IQSEC3 XKR7 TMEM208 FBXL9P INSM2 NUP155 CPLX2 HTR5A RAB37 UBXN1 STAT6 HIGD2B BBS4 CELSR3 RAB3IP RANBP3 TTC9C HNRNPUL2 MTRNR2L2 BARHL1 L1CAM CHGB
GCFC2 SNAP25 TRIM27 GLRA1 WASF2 MTRNR2L8 NTSR2 PMS2 AIMP2 BHLHE41 POLR2J3 MRPS2 PIERCE1 PTPRS SCRT1 MRPL21 IGHMBP2 MAPK8IP2 EPHA10 STX16 LEMD3 CCDC66 SCRT2 SPDYE14 SPDYE10
PCNA C2orf42 KATNA1 HMGA1 MED23 TEX19 HBQ1 AATF ZKSCAN2 CYP4F11 HDAC4 ELOVL2 SLC24A1 INTS14 SRRM3 SLC7A6OS PRMT7 HECTD1 E2F6 PET117 KAT14 ABCC6 KLF11 LHFPL5 PAXBP1
HEMK2 ZNF621 DTD2 ENOSF1 ARHGAP24 HDAC2 UBE2Q1 ZNF233 DHRS4L2 HES3 CHRNB2 EIF4A3 KDM8 LAMP1 NUF2 NSFL1C SNX5 MGME1 RBM18 MRRF LRRC59 GDF5 ENO1 THOC3 CCDC92B
CEP192 ANKRD36C ZC3H6 AGPS MMP24 CDIP1 ARFGAP3 TRIM44 EFCAB13 RFC1 STK25 ATIC EVI5 USP14 TIGD1 EIF4E2 KCNK12 PHF3 MRPL3 HPCA H4C12 PGRMC2 DNAJC6 RSPH3 CKLF-CMTM1
CKLF DNAJC11 EPM2A NHLRC1 MIPOL1 TMEM106B SMAP2 RMND5A DUS1L VGF INTS12 GSTCD TRIP4 CMTR2 ZFYVE27 LRRC37A3 KDM3A UNC80 PGBD5 GGACT DCP1A LOC112694756 BCL7C OGDHL NOP14
GRK4 LUC7L STMN3 CCDC88A RABGGTA NME1-NME2 NME1 PTP4A2 FAM227B DTWD1 RPL31 IKZF3 CERS6 NRL NCOA5 LTV1 XRN2 MFF DCAF11 ANKRD36 MTF2 DHDDS BAIAP2 TSEN15 SLBP
BCL9 RBM28 NRSN2 ARL8A ARFGEF2 DDX1 XYLB PMVK MOB4 BRWD1 EBAG9 IST1 CCNL1 SEH1L GTF3A POLE4 LOC100287896 LIPT2 IFNAR1 NEURL2 CTSA CACYBP TCAIM PRKDC MCM4
NBPF1 TARS3 GATAD2A MED31 HDDC2 FOXK1 C17orf100 AP3S2 MRPL40 HIRA URGCP UBE2D4 ODC1 TTLL7 SCFD1 HSPE1-MOB4 HSPE1 HSPD1 WDR36 THUMPD2 NUFIP2 MARCHF4 RWDD1 RAD54L2 COPS9
ATL2 SST H4C15 H4C14 PTDSS1 MTERF3 ANAPC11 ALYREF CEP295 DYNLT2 L3HYPDH JKAMP ERMARD EIF2D TTPAL SAYSD1 RNF130 SLC25A21 HEXA BRMS1L ITPRID2 DPY19L4 PSMF1 UGGT1 TINF2
ANKAR GTF2H2C PSMD3 EPHX2 VRK2 NT5DC1 HAAO TMEM186 PMM2 CEP68 STX18 GTF3C4 DDX31 SLC25A10 WDR35 ANKEF1 FOXRED2 WASHC1 UTP11 GDI2 DHX40 WTAP SOD2 FAAH NTNG2
COL6A1 C14orf119 ACIN1 RNF227 ZNF337 CNTRL C5 UBXN4 RABL2B GGA2 WDR45B CC2D1A BRME1 ZNF341 SNRPB2 LARP4 AIP TEFM RANBP2 USP40 FRA10AC1 COPS6 TMX3 CCDC102B TMEM230
PLD6 EIF2S2 DIABLO GPCPD1 EFHD1 ANO10 ABHD5 ZNF790 HHIPL1 CCDC85C SAR1B PAQR7 MRPL44 MMAA HEATR5A RPS7 ARL6IP1 SCGN PDE4A ZCCHC7 TM9SF1 ATXN7L2 FAM177A1 CDK5RAP1 ABCB6
CFL2 CENPS-CORT CENPS AARS2 SLC12A5 ZNF529 PYURF PIGY HERC3 RAD50 METTL9 FITM2 PCK2 ZCCHC24 MRPL39 CHRM4 MOGAT1 GINS1 BCL7B PCMTD2 NOL7 HM13 SEC11A WASHC4 SLC35F5
NAA20 SF3A3 ATP7B ALG11 NPPB CCN1 TMEM242 PPP1R3C ADAR CCT2 ARSA FAM228B ZNF566 RRP1B HSF2BP FMNL3 EXOC2 PLEKHM3 GOPC CPPED1 NAGK ZNF783 VPS4A SEZ6 MRPS5
ZNF248 UNC50 SNRPD1 MICU2 COA5 CBFA2T2 MESP2 CALM1 VPS33A ANK1 PKIG C10orf88 NANP H4C11 MARCHF8 PIK3R3 ACTR5 PIGF CRIPT TOB1 SNRPB LRP2BP LATS1 ANKRD37 RBM12
EXD1 CPNE1 CHP1 ATP6V1B2 ACAD9 ABCA3 SCAMP5 LMF1 DHRS13 PNPLA3 GTF3C3 EAPP CRLS1 DSTYK TMX4 ATP5F1E XPO5 SUGP2 POLH CNPY3 ARMC6 FUS CACUL1 USPL1 RBL1
POLR3E HMGB1 FAM133B FAAP20 KRI1 SPRING1 RNFT2 COPS8 CCDC88C ZFP1 STXBP6 SLC39A3 PCIF1 ASNSD1 ASDURF TUBGCP3 SPOP RIF1 VSNL1 GTF2H2C_2 FANCL GMCL1 ZC3H15 CDC16 ERRFI1
ZNF527 WASHC2C STK39 CDC27 UBE2V2 TRIM26 PEX3 ASPHD1 ADAT2 TTLL4 PSMC5 FTSJ3 PDXDC1 GDAP1L1 C15orf61 YJU2 SNF8 NOC3L TRMT6 MCM8 ACYP2 RBSN PM20D2 COCH TAB1
ESYT3 AKAP10 BIRC6 MSH5 HES6 STAMBPL1 NDUFS3 MRTFB KBTBD4 GTF2H2 ZNF219 WDFY1 SPAG16 GFPT1 RTEL1 RPTOR RPL5 NAE1 TASOR SLC44A1 NT5C ANKRD36B STEAP2 HEXIM1 FUCA2
ASCC3 ERN1 TTC1 NUDT15 TRMT61B TOMM5 ACSL3 TMEM248 NFKBIA GEMIN2 ECE1 CDCA7 PUM2 PMS1 ORMDL1 STX6 OSTM1 ZSWIM7 VPS16 TTC19 RASD2 PCED1A GCA AHI1 ACBD6
PHF20 EPOP COX18 UTP4 TENT4B RDH14 PRORP PPP2R3C PPIL4 LMCD1 HPS5 GTF2H1 DERPC CYB5R4 CHTF8 PFN4 DHRS4L1 TSEN54 TRPM7 CASKIN2 SRSF6 RPLP1 NET1 TBC1D13 SNAI1
PRKRA PJVK NUBP1 HOXB13 TMEM268 THNSL1 HACE1 NDUFAB1 KANSL3 FERMT1 RAB5IF DICER1 XTBD1 ARL5A POLR1B MARCHF7 ATXN2L ZNF84 TMA16 PGAM1 CTNNB1 DENND6A ZNF18 TOP1 SARAF
MTAP VDAC3 RAP2B PTPRN POLR2C PALB2 DR1 DNMT3A DCTN5 SYP SRSF10 GORASP2 P4HA1 HEXD BPHL AGO3 TRAF6 RAG1 FARSB MSL2 EXOSC6 CSRNP2 CRNKL1 CFAP61 ARL8B
TBCD SNAP47 SFT2D3 JMJD4 HSPA9 PGCKA1 ZNF773 PSMD6 KIAA1958 CWC25 CLCN7 HSDL2-AS1 WDSUB1 RMDN2 PHF10 MKRN2 MCUR1 BIRC2 PSMD12 E2F3 ZNF451 TATDN3 PBLD NSL1 HNRNPH3
TRMU DPP8 TSPAN10 PPM1G PHOSPHO2 NPLOC4 EIF3CL EIF3C CFAP210 ALKBH2 ZNF280D ZGPAT USP4 ATRN ARFRP1 ALG1 TOP3B SPTSSA PPP1CB NME6 PARK7 DUSP28 ANKMY1 FASTKD4 SREK1
RUVBL1 RABGEF1 INPP1 EEFSEC CEP85L ZNF383 SMG1 GLS2 C9orf40 USP17L5 USP17L30 USP17L29 USP17L28 USP17L27 USP17L26 USP17L25 USP17L24 TVP23C SRFBP1 RPL37 ARHGDIA UTP18 SVOP RGPD8 RGPD6
RGPD5 MBTD1 MAT2A CLK1 RSAD1 NFAT5 ITGB3BP IFI44L EFCAB7 DNAJC10 CNPPD1 AP5S1 PRRT4 PHF1 LAP3 IGFBP4 H4C2 EFHC1 ADGRG6 ZNF770 WRNIP1 TENT4A SGF29 OPA1 GARS1
SPSB1 FOCAD ERCC6L2 DARS1 AP3B2 AGL SPAG4 NDUFAF6 C1QBP TMEM14A ABCF1 VAPB THUMPD1 POMZP3 GPR137 EEF1AKMT2 ZNF843 REX1BD PTPN4 SLC35A3 RPIA PDIA3 MRPL53 MIA2 COQ9
CIAPIN1 TTC23L NBN KIAA1586 IPO4 FAM161B COQ6 OLA1 EBPL BUD13 C19orf53 ZFAND5 UBXN2B RSPH4A PDCD2 NME2 LSM2 HLCS ZNF358 MRPS31 LDHA RNF149 OSBPL8 NFE2L2 EEF2K
DNMT1 DCAF10 UGP2 SPATC1L RAD9A CD320 NXF1 USP42 SRSF1 ROMO1 NFS1 SRP68 FILIP1L PCYOX1 CPQ CD302 TSN MANBAL DDX56 SOX8 SEC23A FAIM CFDP1 C2CD2 ARL2BP
APMAP STAT1 NDUFA12 FOXJ3 CCDC91 SMAD5 SIRT5 ZMPSTE24 SMARCD2 PRMT5 POR MTHFS ZBTB35 TRPC4AP TCFL5 HMGCS1 MRM3 GLOD4 CHGA SULT6B1 PEDS1-UBE2V1 PEDS1 KAT5 FZD5 COMMD1
CEBPZOS CDC73 CCT4 CIMIP6 PGLS MXD1 DPY30 TRIM67 TMEM181 SECISBP2 NECAP2 DUS2 DDX28 RPS15A NHEJ1 NDUFA2 IK C1orf53 RALY G2E3 FBXO4 NPRL2 MDP1 LOC389831 HERC5
GZF1 GPR150 CYB561D2 COG7 USP30 TSG101 SNX17 REXO5 IMMT ERI2 EIF2B4 CLCC1 C2orf69 WDR70 RNASEH1 CUL9 SUMF2 PCBD2 LDAH KCTD18 DPP9 TAF1B PSME4 PHYHIPL CPSF1
PLLP FBXO31 SRP54 SLC39A9 SEC62 ERH DCP1B SOD1 SLC35H1 SERPINB1 PDCD2L DNAH14 DDX19A TEX14 RAD51C NFYC MPV17L CBX1 ADISSP ATR TOB2 SRSF7 RIMBP3C RIMBP3B PDP2
BFSP1 TXLNA TOMM34 ING5 DSTN CDKL1 TSC22D4 FAM168B AUNIP MRPL58 SLC35B3 LENG8 ZNF546 KIF16B YTHDF1 SEZ6L2 PSMD7 MCOLN1 GOT2 GDAP1 FAM47E DDX19B CYCS CCDC43 PKM
HUS1 FRG1 MTRFR AP3M2 UBA2 RRBP1 PCGF1 NUDT4 MDGA1 KLHL36 C6orf89 ZNF425 ZNF398 PDE4C MTHFD1L KIZ GPR158 COPS7B CISD1 VTA1 PGD NMBR ZNF212 SLC25A40 NCBP3
JPT1 GNPDA2 DBF4 ARMC5 AKAP7 PYGB HNRNPF FAM120B BNIP3 AAR2 ZNF420 ZNF23 NDUFA10 MRS2 HEATR3 AK2 SURF6 STIP1 RASGRF2 PELI1 NUDC RPS15 PPP1R3E PNPO MTHFD2
MAVS KHDRBS1 TSLIG3A ERLIN2 DRAP1 DMAP1 PEX39 C11orf68 ZNF260 VPS36 SAAL1 JAGN1 IVNS1ABP ESCO1 DDX42 CCDC47 WDR43 VPS29 TMEM41A RPL22 RPL10A RAD9B KCTD2 FOXN2 ATP5PD
AGMAT ETNK1 CSE1L CCDC83 BRD7 TMEM101 SLC7A5 SLC13A3 LRFN2 DNPH1 CEP131 PKP4 NDUFAF5 ESF1 ERICH6 DTWD2 VARS2 PRMT3 MTR MORN2 HILPDA GSTA4 GRIA2 SACK1D DHX57
